bounding membrane of organelle
Homo sapiens, Harmonizome dataset LOCATE Curated Protein Localization Annotations

The lipid bilayer that forms the outer-most layer of an organelle. (Gene Ontology, GO_0098588)

Link: http://locate.imb.uq.edu.au/searchpages/HumanGO:0098588.shtml
Set type: cellular component
Association: protein-cellular component associations from low-throughput or high-throughput protein localization assays
Measurement: association by data aggregation

Genes (24):
ABCB6 ACSL1 ACSL3 ACSL4 ACSL5 ACSL6 AKAP1 ATP1A1 BAD BCL2 BCL2L1 CPT1B CPT1C CYB5R3 HK2 MAOB MFN1 MGST1 MTX1 MTX2 TOMM22 TOMM34 TOMM70 TSPO
